abnormal stomach position or orientation
Mus musculus (genes given as human orthologs), Harmonizome dataset MPO Gene-Phenotype Associations

the stomach is displaced from the normal left-sided position and/or orientation (Mammalian Phenotype Ontology, MP_0010807)

Link: http://www.informatics.jax.org/searches/Phat.cgi?id=MP:0010807
Set type: phenotype
Association: gene-phenotype associations from phenotyping studies of knockout mice
Measurement: association by various assays depending on phenotype

Genes (22):
- ZIC3 (Zic family zinc finger 3)
- PITX2 (paired like homeodomain 2)
- NODAL (nodal growth differentiation factor)
- CCDC39 (coiled-coil domain 39 molecular ruler complex subunit)
- CITED2 (Cbp/p300 interacting transactivator with ED-rich tail 2)
- DNAH5 (dynein axonemal heavy chain 5)
- FOXJ1 (forkhead box J1)
- MEGF8 (multiple EGF like domains 8)
- ODAD2 (outer dynein arm docking complex subunit 2)
- IFT122 (intraflagellar transport 122)
- TMEM67 (transmembrane protein 67)
- CFC1 (cryptic, EGF-CFC family member 1)
- DNAH11 (dynein axonemal heavy chain 11)
- INVS (inversin)
- DAW1 (dynein assembly factor with WD repeats 1)
- TCTN2 (tectonic family member 2)
- TBC1D32 (TBC1 domain family member 32)
- DNAAF2 (dynein axonemal assembly factor 2)
- DNAAF4 (dynein axonemal assembly factor 4)
- PKD1L1 (polycystin 1 like 1, transient receptor potential channel interacting)
- PKD2 (polycystin 2, transient receptor potential cation channel)
- MBD4 (methyl-CpG binding domain 4, DNA glycosylase)
